Organism: Homo sapiens
Source: Probes & Drugs

Targets (25):
- ADORA3 (adenosine A3 receptor): biochemical pActivity 5.42
- PTGS1 (prostaglandin-endoperoxide synthase 1): biochemical pActivity 5.13
- CACNA1F (calcium voltage-gated channel subunit alpha1 F): blocker; drug target
- OPRK1 (opioid receptor kappa 1): biochemical pActivity 5.1
- KCNH2 (potassium voltage-gated channel subfamily H member 2): biochemical pActivity 6.09
- SLC6A3 (solute carrier family 6 member 3): biochemical pActivity 4.64
- CACNA1C (calcium voltage-gated channel subunit alpha1 C): inhibitor; biochemical pActivity 6.52
- CACNB2 (calcium voltage-gated channel auxiliary subunit beta 2): blocker
- CACNB3 (calcium voltage-gated channel auxiliary subunit beta 3): blocker
- CACNA1H (calcium voltage-gated channel subunit alpha1 H): blocker, inhibitor
- ABCB1 (ATP binding cassette subfamily B member 1): cellular pActivity 5.34
- CACNA1A (calcium voltage-gated channel subunit alpha1 A): blocker
- CNR1 (cannabinoid receptor 1): cellular pActivity 4.58
- DRD2 (dopamine receptor D2): biochemical pActivity 5.18
- CACNA1I (calcium voltage-gated channel subunit alpha1 I): blocker, inhibitor
- CACNA1D (calcium voltage-gated channel subunit alpha1 D): blocker; drug target
- RORC (RAR related orphan receptor C): biochemical pActivity 4.9
- CACNA1S (calcium voltage-gated channel subunit alpha1 S): blocker; drug target
- AR (androgen receptor): biochemical pActivity 5.09
- CACNB4 (calcium voltage-gated channel auxiliary subunit beta 4): blocker
- HRH1 (histamine receptor H1): biochemical pActivity 5.43
- CACNB1 (calcium voltage-gated channel auxiliary subunit beta 1): blocker
- DRD3 (dopamine receptor D3): biochemical pActivity 5.2
- CACNA1G (calcium voltage-gated channel subunit alpha1 G): blocker, inhibitor
- NR1I2 (nuclear receptor subfamily 1 group I member 2): biochemical pActivity 5.1

Compound: Manidipine
